# MP:0006243 impaired pupillary reflex

Organism: Mus musculus
Source: Enrichr library MGI Mammalian Phenotype 2017
Set type: genes associated with a phenotype

Genes (14):
- Ash1l (ASH1 like histone lysine methyltransferase)
- Chrm3 (cholinergic receptor, muscarinic 3, cardiac)
- Chrna3 (cholinergic receptor, nicotinic, alpha polypeptide 3)
- Fgf10 (fibroblast growth factor 10)
- Fgf7 (fibroblast growth factor 7)
- Fzd4 (frizzled class receptor 4)
- Grm6 (glutamate receptor, metabotropic 6)
- Mitf (melanogenesis associated transcription factor)
- Myo10 (myosin X)
- Ncald (neurocalcin delta)
- Opn4 (opsin 4 (melanopsin))
- Pde6b (phosphodiesterase 6B, cGMP, rod receptor, beta polypeptide)
- Rpl24 (ribosomal protein L24)
- Smoc1 (SPARC related modular calcium binding 1)
